# SMAD2/3 21741376 ChIP-Seq EPCs Human

Organism: Homo sapiens
Source: Enrichr library ChEA 2022
Set type: target genes near binding peaks of a transcription factor in ChIP experiments
Resource: https://maayanlab.cloud/chea3/

Genes (1567):
DPP10, SLCO4C1, RAI14, ETV7, CRKL, TMEM40, KCNQ1, WSB1, CCL2, NR3C2, SLITRK6, PCSK2, SP3, APC, HSPH1, ZNF324, KLHL8, KLF10, ESM1, FSTL4, ANGPT1, LHX8, MEIS2, PDLIM1, STT3B,
TMEM63B, NQO1, COL23A1, RBM46, TEKT3, LAMB1, CDKL1, POM121L12, PAX7, REPS2, GABRA6, KIAA1755, GATA4, SLC4A5, INPP1, RTN4RL1, INSIG1, TFPI, RASSF10, USP2, ZNF610, ANLN, NOS1, THSD7A, KLHL29,
PLCXD3, ZFPM2, CNTNAP4, DISP1, NHLRC3, MMP19, ITIH5, YAP1, PCDH10, PRKAG2, ZNF577, MLH3, TRPA1, PKN2, GSDMC, LIG4, SACM1L, DNAH10, EOMES, ISM2, ZNF618, SLC6A16, EPHA8, GALNT1, CADM1,
NDUFS5, SOX4, DNAH9, KRTAP19-8, RPSA2, SLIT3, CDH13, EIF2B3, ZBTB7B, CABP7, HMG20A, TRAF6, TSPYL6, CD86, SEC14L3, ADM, CELA2B, ID2, NRG1, TBC1D8B, KCNK12, LDLRAP1, BAZ1B, LTV1, HECTD1,
RNF7, SHCBP1, WWOX, RBMS1, TIMM10, FSCB, ATIC, GJA10, CTSE, ASAH2, FAM114A2, PRPF38A, KHDRBS3, ITLN1, ESR2, STARD5, SPDEF, GPR19, SHISA3, MARCO, WFDC10B, FABP7, IQCJ, RIMBP3C, SUCLG1,
SPRY4, PHF14, EML1, ONECUT2, FFAR3, C8B, NUMB, ZBTB17, FAM135B, DNAJC15, BMP2K, SLC44A3, RAB3IP, SHISA4, HS3ST1, BTBD1, KCNT2, ZNF281, KBTBD8, TBC1D5, HGD, DDX6, MPRIP, ISX, GALNT7,
SMURF2, PRDM14, PTPRM, GCKR, EXOC6, SOX17, PLK2, IFNGR2, PTPRT, RAPGEF1, ESCO1, PXDN, MLLT10, ATF3, ZNF527, HLF, PRELID2, TFDP3, DDR1, PTGER2, ATOH1, COBL, SLC28A3, ZNF32, GALNT5,
IL33R, NRXN1, IMPA2, PRDM16, SLC36A2, ST3GAL5, HMMR, BBX, IQGAP1, EED, TOX3, LRRN1, NCEH1, TNFRSF9, MBNL2, XKR6, MN1, DUSP5, SLC7A13, THRAP3, C1QC, ITPR3, RPS6KC1, EXOSC9, CHI3L1,
LAD1, CWC27, TRIM42, CCM2, DYRK2, TLE6, SLC26A7, CENPO, PPP2R5A, CDX2, CDC14C, CORO6, ARPC3, IL22RA2, CDKAL1, RAPSN, VAC14, PTS, HACE1, HS3ST3B1, FNBP1L, LNP1, MTA3, TMEM200B, CXCR5,
LRRN3, DLC1, KCTD21, FDX1, SULF2, PRNP, TTLL7, PRMT6, EBF2, SLITRK5, TMEM25, MATN1, CGNL1, CDCA7L, PAX2, DDX18, CR2, DIP2C, KCNMA1, SEC31A, MND1, EGFLAM, GARNL3, PPDPF, HS6ST3,
XPR1, PPP2R2D, RHOBTB3, ZBTB40, ABLIM2, NCS1, CACHD1, OLIG2, EFNA5, RNF214, TRIM73, ZNF331, EIF1B, PDGFD, NBPF1, CSNK1E, FRY, GABBR2, DCDC1, PLCE1, FKBP15, GPR83, DST, TBX5, ARPP21,
TAF4B, MAGED1, CPO, E2F6, LYPLAL1, FAM167A, COL22A1, NF1, NETO1, PAX6, TRNAU1AP, EDNRA, AFAP1, RPA1, C1D, KCNV2, PRMT8, CLIC6, CCDC38, HS6ST1, ZFAND6, ZNF557, SRA1, TMTC3, EMILIN2,
WDR11, TUG1, SRCIN1, DLGAP2, BASP1, PYGL, ASS1, CUBN, RABGEF1, SMO, CALCR, MTA2, FILIP1, GHITM, NBEA, PGBD4, RRBP1, PARD6B, CUX1, ARHGAP26, ROBO1, DDAH1, NARS2, OLFML1, DECR2,
PUS10, UBL7, SCGB2A1, GOLGA7B, STXBP1, PLXNC1, TCERG1L, CCDC90B, ZNF609, ADAMTSL1, LGTN, ZBTB10, KCNJ16, ZBTB8A, BTRC, KCNMB2, MRPL48, LIFR, PRICKLE2, DEFB112, AP1S3, VWA5A, FHAD1, IL12B, TMEM64,
DCUN1D4, IFNE, BBOX1, CCDC150, CXCL13, AGBL1, RGPD3, RERG, SLC7A1, VDR, HMGCR, TOX, FZD7, HNF4G, YARS2, BCAS3, CHRNA4, NUP35, XPO1, DUSP4, EPHA5, PDZRN4, ACTL9, GFRA2, APOL2,
BCORL1, SLC25A28, FLNB, MTIF3, ANP32E, CDC14B, ST8SIA6, NR3C1, MYO3B, ZPLD1, CST7, RBX1, HRH4, FAM3C, FZD8, IL6, UNK, SLC13A3, FBXW4, NCAM1, ARHGAP28, CHD6, GRIA1, GTF2E1, TRPV4,
ATXN7L1, ASCL1, STK38L, EID3, DCTN6, SPTB, NLRP5, DHCR7, PCDH1, TSSK1B, ANXA10, PLCG2, MAK16, RBM19, CEP164, PEX2, RALGAPA1, KSR2, KDM4C, IQCF6, BMP2, KRT25, BEND3, TCF4, HAND1,
DLX1, DDHD1, CCDC92, FHIT, MAP7, RBM26, CBR4, WDR44, FNDC3B, ZEB2, SGPP2, MFGE8, CNTLN, PTPRC, FGF14, GPC6, PRIMA1, OVOL2, PRKAB2, KCNJ6, GPR65, ACVR2B, PAWR, KIAA1328, ATL2,
GBA3, SLFN12, NGF, RCN2, WIF1, SRGAP2, CYB5R5, TPRA1, ASCL4, IFIT3, TAS2R1, PCP4, ZBTB44, KCNH1, PDIA6, TNNI1, HAUS1, SYT13, STK38, CDC50B, ZNF793, CDH11, OSTN, ST8SIA1, NFAT5,
MXRA5, KRT37, SOD3, CNTNAP5, ZNF510, ITGA9, SIRPA, FZD10, ANKFY1, CA10, ZNF217, CLCNKB, ANGPTL4, UGT8, FAM8A1, TMPRSS2, NMUR2, HNRNPA3, ZWILCH, SYK, SPTY2D1, NFIB, RNF157, TM4SF1, WSCD1,
MSR1, TLL1, PPP3CB, DYNC2H1, LPP, GPRC5D, ZNF346, SESTD1, ECSCR, ALK, ECHDC3, DGKI, EPM2A, MTHFD1L, IL9, DNAJB8, SETBP1, CEP63, PIK3R1, ACVR1C, TNRC18, PHTF2, HMGB4, CHST11, RNF19A,
CLIP4, SCOC, THAP9, FOXQ1, GALNT14, PLEKHM2, ABCA1, CDC42BPA, ZFP36L1, MAP3K7, SMARCE1, MBNL3, PPRC1, TES, SNX13, JAG1, TCTN2, NAF1, EMP1, GTF2B, MARCKS, ATG4C, GATA6, LRRC66, CYP26A1,
RXRG, DEXI, ETNK1, PDZRN3, SLC40A1, DUSP16, NXN, CREB1, SLCO3A1, ME3, NTN1, NFRKB, ANXA2, GRTP1, SERPINA6, ARRDC3, IQGAP2, FMNL2, MREG, PLEKHA7, FIBIN, VCX3A, TRIM66, TBC1D21, TBX3,
DEFB115, ARFGEF2, SORCS1, ENO1, SERPINA5, SLC30A10, TRIML1, TBC1D2, PARD3, FBP2, GUCY1A2, C1QTNF9, KCTD15, CD9, ASB2, NRG3, FLI1, CACNG4, SHANK2, CEP78, ASAP1, SORCS3, CRHR1, RIC3, VRK1,
CLPB, PLAGL1, PAX1, PRKCA, GPATCH8, PRDM1, LNX2, MBIP, APOB, FAT3, RRM1, USP46, AGTR2, TRIB1, CER1, HS3ST5, ERBB4, CTLA4, PSG7, HSDL2, LYZL2, EFHB, USH2A, SLC7A8, JAZF1,
ARL6IP6, POU5F1B, ACTB, CA5A, CCNA1, DMRTA1, PLEKHO2, ANKMY1, NT5C1A, FOXB2, LRIG2, KLF6, EEA1, LRRC4C, UBR3, ADORA2A, TYW1, PLAUR, TMPRSS15, AFAP1L2, CACNA1E, IRS2, SPOCK1, ZNF521, ZAP70,
ANAPC1, HOXD1, HS3ST3A1, ANKRD49, AJAP1, GPC4, WDR7, HDAC7, LCT, MPPED1, LHFPL2, RC3H1, TCF7L2, TMED5, ADCK1, BTBD3, LZTS1, SLC1A1, SOX11, THSD7B, BARD1, GRAMD4, PHACTR3, DLEU7, C1GALT1,
OVCH1, PPIAL4C, GAD2, ZNF608, ST3GAL4, EPHB4, ZIC1, TSEN2, BMPR1B, SRPK2, CHMP1B, RSRC1, TNRC6C, SRL, DIRAS3, CMTM2, MBL2, TRAPPC9, PCDH9, HAPLN1, GRIN1, SYT2, PRPS1, PDE10A, SRGAP1,
PEMT, STAM2, ANKRD31, RTKN, ZNF284, GPR6, TNFAIP8, ZSWIM6, ADAM29, TTC12, ZNF354A, NDRG3, PYDC2, GGTLC2, ANKRD36B, PELI2, CNNM1, SPA17, TNP1, PLCB1, LDB2, NLGN4X, EPHB3, TSN, IPMK,
TGFBR2, PCDH19, MICAL2, POT1, METTL2A, RARB, SPOCK2, HEXB, ADNP, HAS3, CACNA1D, TLN2, ETV6, ANK2, YLPM1, VAT1L, FGGY, AVEN, RORA, ZHX2, FBXO28, SLC7A11, CRIM1, BACH2, GMPPB,
SYNE1, GRIN2B, FST, GATA3, CYP19A1, MC2R, DEGS2, MAP2, ENPP6, CDCA2, RIMBP3B, FARSA, HPS1, COG2, CDRT4, KCMF1, IGFBP3, NEBL, SLC9A4, FARP1, SCAND1, AGAP4, SEC14L4, RGPD5, CCDC77,
FRMD1, GRM4, BMP7, ANGPT2, SRD5A1, FOXA1, PDYN, AP2A1, GAS7, SLC46A3, OPN5, RGS4, MAP3K1, PHACTR2, DAPL1, EIF4G3, NRP2, MAN1A1, DRD5, RAB3C, LGR6, PRLR, LRRTM3, SAMHD1, GABRG3,
MED30, GALNT2, SPATA9, PITX2, TLR4, NLRC5, EDEM3, SDK1, VAMP3, SOX9, ITGA11, TMT1A, NHS, SLC25A37, KIF26B, THBS2, DIO1, STXBP4, KCNB1, ZNF684, PHKB, MID1IP1, SDS, NELL2, FBXO7,
FBXW7, CST2, MXI1, COL3A1, FAM20A, MTX2, SMARCA1, RIC8B, INTU, ZNF621, SETD3, TMEM65, ZMAT3, FAM153B, SV2B, DLG1, AHI1, MME, DMBX1, KIRREL3, FERMT1, CITED2, RFC3, TMEM217, PCDH20,
SLC30A1, MTNR1B, RHBDF2, YIF1B, TMEM53, FGFR2, SHISA6, SPSB1, ING2, WWC1, SIPA1L2, OPRK1, MAFB, GPR37, SEMA3E, SERBP1, DRC11, OLFM4, KCNAB1, PRKAA2, SH2D4A, TEAD1, SNX18, BCAR3, APOH,
HIVEP3, DSCAML1, CCRL2, MTMR1, CDC25A, CNBP, OAZ2, RPS6KA3, PRSS1, CACNG2, GRPR, DDIT4L, RBPJL, RIT2, L3MBTL4, RGMA, INSC, EPHA4, MSI2, RREB1, FSHR, NEIL2, RASSF2, SGCG, ASAP3,
CCR4, GRB14, SULF1, GBP1, GSTO2, TYRP1, KCNJ2, HPGDS, SAMD12, BMPER, KCTD3, ADAM28, TBC1D7, KCTD8, FAM181B, ATP8B2, NRIP1, AIFM2, GRM3, DYNC1H1, PIRT, FTMT, LPL, THOC1, MYCT1,
ATP6V0D2, IQCE, FAM184A, RNFT1, USHBP1, ASXL3, SLC35F3, FIS1, BTG1, AMFR, HSBP1, DTNBP1, ARL4A, NFKB1, STXBP5L, FASTKD2, SFMBT2, BEND6, STAU2, JUN, FOXC1, PRKD1, CLEC4C, NBL1, KCNIP2,
IDS, PTPRU, INSM2, HDGFL1, SFRP1, DHX9, EHF, PSPC1, REPS1, CALCOCO2, YWHAZ, PHYHIPL, GALNT10, PRKCE, STAT1, MFHAS1, HHIPL2, FMO2, ZNF507, ZIC3, SERINC5, USP24, FRMD4A, ADAR, ANKRD7,
NR5A1, BAMBI, DACH1, PFN2, SPRR4, PDHB, ZNF462, RGS6, RAF1, SNTG2, ARL15, PFKL, RASGEF1B, HHIP, KCNQ5, CASP12, FOSL2, CASQ2, TRIM13, NPVF, WFDC13, RBMX2, MAPKAP1, RP1, RFX7,
ERI3, ZNF518B, RPRM, CDK19, KCTD16, RGSL1, MAP4K4, ECHDC2, LRTM1, GNAQ, IARS2, HPSE2, SLC6A15, PKDCC, PAMR1, COL6A3, LPIN1, OR4E2, SLC35F1, TLE4, DYNC1I1, GNAL, SEL1L2, GALC, ARHGEF12,
GYPC, NOSTRIN, ACBD3, PRSS55, FAM171A1, MS4A6A, HTR1A, FEM1B, CREBL2, MEOX1, GLOD4, ABCA12, TNFRSF19, ADCY5, TLE1, SLC35H1, FBXL17, FGF8, NUDT7, MOCS1, MYH9, TXNL4B, TOX2, COMMD1, CHURC1,
PGBD5, ISLR, ST6GAL2, NFATC3, OR2AT4, IGSF11, BRMS1L, DAB1, SFPQ, OR4Q3, ASB16, GAS1, HABP4, IL1RAPL2, XPO6, C2CD4D, REEP3, GABRG2, LAMA4, OPCML, ATP2B4, NPFFR2, WNT5B, KPNB1, STX8,
UNC5D, PDE6A, BID, UBE2E3, ALOX5AP, CD55, TMEM233, EFCAB5, TRPC4AP, LRRC49, DNASE1L3, TMEM114, MFSD6L, RSPO4, HDAC4, RABGAP1L, ARL17B, TTLL4, CMPK2, CCK, KSR1, TMEM92, SASH1, CHADL, FOXF1,
OMG, SLC10A7, TSR2, SCAMP1, SEMA6A, TRIM32, ABCD3, TMEM170B, PYHIN1, AADAT, GALR1, DEPDC1, CCDC34, NTF3, TP53BP2, FABP2, VEGFA, NEURL1B, CD83, FUBP1, CABLES1, CELF4, ANKRD1, CEP70, SNX29,
FIGN, FOXP2, CDYL2, ELP2, RETNLB, CASK, RAB6A, DOCK1, COL5A2, SYT4, MAD2L1, RPA4, ETS1, TMEM38B, PALMD, MYOM1, ZNF565, GMEB2, SEC16B, TMEM74, RAB27A, BANP, ZWINT, NAT10, PCDH15,
PLXNA4, CNR1, TTC21A, NBPF6, ICOS, MYOF, DAOA, ZNF532, SATB2, TTC3, BEST4, MAB21L2, GDF11, KIF25, GJB5, NUF2, KLRC1, AMPH, CCNL1, CLDN14, GLIPR2, PODXL, LIMS3, ADCY2, EIF3I,
SERPINC1, INPP4B, PDP1, CWC15, MGMT, TSC22D1, RGMB, CHRM5, AMDHD1, EPHA7, EXD2, PPM1H, GRIK3, CAPZB, SYNPO, INPP5F, RGS18, ROCK1, ATP6V1H, SPOCK3, PCDH17, TDRD12, SMYD2, PPP1R3B, CPEB4,
SH2D4B, R3HDM2, TRAF3IP2, ACAD10, RYBP, UMPS, CAMK2D, XPNPEP1, LDLRAD3, DYNLT1, TRAPPC2, ANKFN1, GPCPD1, TMEM182, ALG10, TMEM116, PXT1, CMIP, TRPM1, ELF2, DCC, GMPR, ARAP2, HHAT, PCDH7,
IQCH, RASAL1, DTNA, RUNX1T1, SLC22A23, TBC1D14, LRRTM4, RERE, DPCD, ACTRT1, SLC39A11, ADCY8, IER3IP1, PDCD6IP, HHLA2, ANKRD45, ZNF99, NR5A2, RAB7A, FOXI1, IRX2, KCNE4, FGF1, KLHDC7A, NCOA7,
ZNF703, ERICH1, PDZK1, MKLN1, SATB1, NRP1, GOT2, ABRA, PCF11, SGMS1, MAML3, IRX5, MON1B, KYNU, CHRNB3, CYP27C1, ELMO1, POTEH, CD1D, RANGRF, ZNF486, TMBIM6, ST8SIA5, SSTR1, STK39,
SERP1, GPR88, ALDH1B1, SDK2, DOCK3, AMOTL1, AGTPBP1, LYRM2, TMEM200C, PICALM, KLHL13, PBOV1, SPRED1, GPC5, DSCAM, TNS3, BRIP1, IPO9, KCNJ1, MYOCD, GSTM3, HLX, GPAM, SPATA18, MYO10,
ZNF629, RFX4, KNTC1, XYLT1, C2CD4B, CLEC16A, JAKMIP1, SPATA2, PPIB, CDC42EP3, TMEM117, PBX1, IRX6, SRRM4, SEMA4D, METTL2B, NTRK3, LDLRAD2, ARSD, TMEM132C, CLINT1, MFAP3, NONO, SLC30A7, MEIS1,
SNX9, OSBPL11, PNPLA1, FAM163A, ARAP3, CAMK1G, NDFIP1, STRADB, OR1L3, AMMECR1L, CDCA7, ILF3, CDKN3, TP63, MATN2, ATOH8, EMP2, ENC1, BHLHE22, CLEC2L, PPARD, ST3GAL1, CRIPTO, TANC2, LRFN2,
MAPK9, PPP3CA, FGD4, FASLG, EPHB1, KCNK9, DCK, CAND1, LMO7, MAP7D1, FBN2, PIK3R5, HMGB1, IL19, GGN, STC1, GLS, BAG3, CHN2, HSD17B4, JPH1, ADAMTS16, SEMA5A, SLC39A3, RSPO3,
EBF1, GTSF1L, CD93, SLC4A3, EEPD1, PLCL1, IBTK, ADRA2C, RWDD2A, MLF1, ARHGEF3, ESYT2, MAP2K5, DACT1, CALN1, ETV5, NINJ2, RIMS4, ST3GAL3, ZBTB7C, AKT3, ARHGAP31, PDGFRA, PTPN5, MAX,
PREP, FILIP1L, AK5, DUOX1, TMOD1, UTS2, LHFPL1, CETN3, SYCE1L, NRSN1, ZP4, MAST4, KRT24, WT1, HSF5, PKHD1L1, SPRY2, SLC8A1, ABCB5, RGN, HOXA1, APOC2, MSX2, SHB, HAAO,
ZNF182, ZNF717, FBN3, FAM149B1, RBM20, IREB2, NLGN1, PRKCQ, NUDT4, NAALADL2, PSMA6, KCNJ15, SIGLEC15, SPRY1, NBAS, SNX19, CDK15, CNGA4, DICER1, SALL1, ATP12A, ATP6V1G3, FKBP10, RPL22L1, DCN,
HS3ST2, TCEAL7, UNC5C, FLRT1, GABRB1, MAML2, CALB1, PTPRJ, ZNF652, KIF16B, CAPN14, BHLHE40, SERINC2, ARL10, PDE4B, AUTS2, ANXA3, SCGN, STOML3, SERP2, MAP3K9, VPS26B, SLC22A16, SECISBP2L, IGFBP5,
CHST1, IMPG1, CCNY, NT5C1B, FGF10, FCER1A, CPZ, AWAT2, PEX5, ARID1B, EIF4A2, SYNGR4, COL15A1, E2F3, CLDN22, NOP2, ANPEP, FANCL, STXBP6, DGKH, KPRP, SOHLH2, CBLN2, CDH4, KRAS,
ARHGAP18, SORCS2, EFNA4, MGST2, DHRS3, ABCD2, LRRC4B, RRAGC, KIF2B, SEMA3D, PI4K2B, ST8SIA4, MRPL3, EMILIN3, PTPN11, PILRA, ERC1, HABP2, FRMD3, LIN9, TMEM183A, SCLT1, SHISA2, TTC32, TUSC3,
APOBEC4, ABHD5, TNFRSF21, BUD13, SLAMF7, DLG2, FRAS1, SH3BGR, BAG4, PNMA1, TESC, DIAPH3, MAF, TTLL5, RNF144A, TMTC1, TXNRD1, ZNF8, GNAT3, KISS1, TBC1D9, MACROD2, MCFD2, MRPS30, MYOM3,
CNTN3, POU3F2, GAS2L3, CD1B, LEPROTL1, NFATC2, FLRT2, CDON, CRYAA, CHST9, SYCE2, SMC5, EDN1, RNF220, HAS2, DPYS, IPO5

Study: PMID:21741376
